microRNA set: protein deamination (GO:0018277)
Species: Homo sapiens
Database: miEAA, GO Annotations indirect mature

microRNAs (13):
hsa-miR-148b-3p, hsa-miR-93-5p, hsa-miR-193b-3p, hsa-miR-34a-5p, hsa-miR-30a-5p, hsa-miR-127-3p, hsa-miR-124-3p, hsa-miR-1285-3p, hsa-miR-335-5p, hsa-miR-132-3p, hsa-miR-7-5p, hsa-miR-375-3p, hsa-miR-155-5p
